GO term: cerebellar climbing fiber to Purkinje cell synapse
Species: Sus scrofa
Database: Gene Ontology annotations
Description: A synapse of a climbing fiber onto the dendrites of a Purkinje cell in cerebellum. The climbing fiber originates from the inferior olivary nucleus of the medulla oblongata.
Identifier: GO:0150053
Synonyms: cerebellar climbing fibre to Purkinje cell synapse
Parent terms: is a asymmetric, glutamatergic, excitatory synapse
Aspect: cellular component
Evidence codes: IEA electronic annotation

Genes annotated directly: is active in, IEA (8):
C1QL2, C1QL1, ADGRB3, PLXNC1, PLXNA4, MGLL, ITGB1, TMEM240
